twin
Homo sapiens, Harmonizome dataset GeneRIF Biological Term Annotations

Set type: biological term
Association: gene-biological term associations from literature-supported statements describing functions of genes
Measurement: association by literature curation

Genes (50):
- ACADVL (acyl-CoA dehydrogenase very long chain)
- ACTA2 (actin alpha 2, smooth muscle)
- ADRB2 (adrenoceptor beta 2)
- AMH (anti-Mullerian hormone)
- APOE (apolipoprotein E)
- ARHGAP4 (Rho GTPase activating protein 4)
- ARX (aristaless related homeobox)
- ASIC1 (acid sensing ion channel subunit 1)
- AVPR2 (arginine vasopressin receptor 2)
- CGB3 (chorionic gonadotropin subunit beta 3)
- CSF1 (colony stimulating factor 1)
- CYB561 (cytochrome b561)
- ENG (endoglin)
- FGFR3 (fibroblast growth factor receptor 3)
- FLT1 (fms related receptor tyrosine kinase 1)
- FOXC1 (forkhead box C1)
- FOXO3 (forkhead box O3)
- FTO (FTO alpha-ketoglutarate dependent dioxygenase)
- GHRL (ghrelin and obestatin prepropeptide)
- HIF1A (hypoxia inducible factor 1 subunit alpha)
- HPRT1 (hypoxanthine phosphoribosyltransferase 1)
- IFNG (interferon gamma)
- IGFBP1 (insulin like growth factor binding protein 1)
- IL12B (interleukin 12B)
- IL6 (interleukin 6)
- INSL4 (insulin like 4)
- LPL (lipoprotein lipase)
- MTHFR (methylenetetrahydrofolate reductase)
- NDUFA8 (NADH:ubiquinone oxidoreductase subunit A8)
- NDUFB7 (NADH:ubiquinone oxidoreductase subunit B7)
- NDUFS5 (NADH:ubiquinone oxidoreductase subunit S5)
- NR3C1 (nuclear receptor subfamily 3 group C member 1)
- PITX2 (paired like homeodomain 2)
- PRNP (prion protein (Kanno blood group))
- REN (renin)
- SACS (sacsin molecular chaperone)
- SCN2A (sodium voltage-gated channel alpha subunit 2)
- SGCD (sarcoglycan delta)
- SGCE (sarcoglycan epsilon)
- SLC6A4 (solute carrier family 6 member 4)
- SNAP25 (synaptosome associated protein 25)
- SPTLC1 (serine palmitoyltransferase long chain base subunit 1)
- SRY (sex determining region Y)
- SYN3 (synapsin III)
- TAS2R38 (taste 2 receptor member 38)
- TBX21 (T-box transcription factor 21)
- TG (thyroglobulin)
- TNF (tumor necrosis factor)
- TNFRSF1A (TNF receptor superfamily member 1A)
- VEGFA (vascular endothelial growth factor A)
